Structure: ventral grey horn (part 2 of 2)
Species: Mus musculus
Database: Alliance of Genome Resources curated wild-type expression
Identifier: EMAPA:18575
Parent terms: part of basal columns
Aspect: anatomical structure

Genes expressed here, continued:
- Ube2e1: (TS24, RNA in situ) PMID:22783725; (TS22, RNA in situ) PMID:22783725
- Slc6a15: (TS23, RNA in situ) PMID:21267068
- Pgpep1: (TS23, RNA in situ) PMID:21267068
- Clcn3: (TS23, RNA in situ) PMID:21267068
- Cd47: (TS23, RNA in situ) PMID:21267068
- Ttbk1: (TS23, RNA in situ) PMID:21267068
- Tprg1l: (TS23, RNA in situ) PMID:21267068
- Npas3: (TS23, RNA in situ) PMID:21267068
- Pmfbp1: (TS23, RNA in situ) PMID:21267068
- Aldoart2: (TS23, RNA in situ) PMID:21267068
- Laptm4b: (TS23, RNA in situ) PMID:21267068
- Hs3st2: (TS23, RNA in situ) PMID:21267068
- Sec11a: (TS23, RNA in situ) PMID:21267068
- Stbd1: (TS23, RNA in situ) PMID:21267068
- Nrp2 (neuropilin 2): (TS23, RNA in situ) PMID:9331348; (TS21, RNA in situ) PMID:9331348
- Rap1gds1: (TS23, RNA in situ) PMID:21267068
- Robo1: (TS23, RNA in situ) PMID:21267068
- Carns1: (TS23, RNA in situ) PMID:21267068
- S100a10: (TS23, RNA in situ) PMID:21267068
- Jun: (TS26, immunohistochemistry) PMID:15944387; (TS23, immunohistochemistry) PMID:15944387; 1 more
- Dusp26: (TS23, RNA in situ) PMID:21267068
- Cds1: (TS23, RNA in situ) PMID:21267068
- Cd2 (CD2 antigen): (TS23, RNA in situ) PMID:21267068
- Sall1: (TS23, RNA in situ) PMID:21267068
- Cd9: (TS23, RNA in situ) PMID:21267068
- Isl2: (TS21, immunohistochemistry) PMID:40276653; (TS24, immunohistochemistry) PMID:19236857; 1 more
- Efnb3: (TS23, RNA in situ) PMID:21267068
- Mir669a-12: (TS23, RNA in situ) PMID:21267068
- Ube2dnl2 (ubiquitin-conjugating enzyme E2D N-terminal like 2): (TS23, RNA in situ) PMID:21267068
- Atp2b4: (TS23, RNA in situ) PMID:21267068
- Vwa5b2: (TS23, RNA in situ) PMID:21267068
- Mapkapk3: (TS23, RNA in situ) PMID:21267068
- Mir466b-4: (TS23, RNA in situ) PMID:21267068
- Mt3: (TS23, RNA in situ) PMID:21267068
- Epb41l1: (TS23, RNA in situ) PMID:21267068
- Syt3: (TS23, RNA in situ) PMID:21267068
- Atp2b2: (TS23, RNA in situ) PMID:21267068
- Gjd2: (TS23, RNA in situ) PMID:21267068
- Tspan17: (TS23, RNA in situ) PMID:21267068
- Lrrc42: (TS23, RNA in situ) PMID:21267068
- Ckb: (TS23, RNA in situ) PMID:21267068
- Ntrk3: (TS23, RNA in situ) PMID:8223273
- Vstm2a: (TS23, RNA in situ) PMID:21267068
- Gpr137: (TS23, RNA in situ) PMID:21267068
- Calca: (TS23, RNA in situ) PMID:8261138
- Eno2: (TS23, RNA in situ) PMID:21267068
- Lhx4: (TS23, RNA in situ) PMID:21267068
- Fam110d: (TS23, RNA in situ) PMID:21267068
- D030044L04Rik: (TS23, RNA in situ) PMID:21267068
- Mrpl54: (TS23, RNA in situ) PMID:21267068
- Slc9d1: (TS23, RNA in situ) PMID:21267068
- 2310065F04Rik: (TS23, RNA in situ) PMID:21267068
- Ece2: (TS23, RNA in situ) PMID:21267068
- 4921513I03Rik: (TS23, RNA in situ) PMID:21267068
- Rgcc: (TS23, RNA in situ) PMID:21267068
- Uqcr10: (TS23, RNA in situ) PMID:21267068
- Osbpl10: (TS23, RNA in situ) PMID:21267068
- Mirg: (TS23, RNA in situ) PMID:21267068
- Mir669a-6: (TS23, RNA in situ) PMID:21267068
- Ptchd4: (TS23, RNA in situ) PMID:21267068
- Grin3a: (TS23, RNA in situ) PMID:21267068
- Anxa2: (TS23, RNA in situ) PMID:21267068
- Col20a1: (TS23, RNA in situ) PMID:21267068
- Gfra1: (TS22, western) PMID:15381279
- Tnks: (TS23, RNA in situ) PMID:21267068
- Ube4a: (TS23, RNA in situ) PMID:21267068
- Cdca3: (TS23, RNA in situ) PMID:21267068
- Trmt10a: (TS23, RNA in situ) PMID:21267068
- Sox2: (TS23, RNA in situ) PMID:21267068
- Dnase2b: (TS23, RNA in situ) PMID:21267068
- Mir297a-4: (TS23, RNA in situ) PMID:21267068
- Stra6: (TS23, RNA in situ) PMID:21267068
- Slc26a9: (TS23, RNA in situ) PMID:21267068
- Slc38a1: (TS23, RNA in situ) PMID:21267068
- Emb (embigin): (TS23, RNA in situ) PMID:21267068
- Mir467c: (TS23, RNA in situ) PMID:21267068
- Lmo3: (TS23, RNA in situ) PMID:21267068
- Mir218-1: (TS23, RNA in situ) PMID:21267068
- C1ql3: (TS23, RNA in situ) PMID:21267068
- Rassf4: (TS23, RNA in situ) PMID:21267068
- Coch (cochlin): (TS23, RNA in situ) PMID:21267068
- Hkdc1: (TS23, RNA in situ) PMID:21267068
- Idh3a: (TS23, RNA in situ) PMID:21267068
- Map2k4: (TS23, RNA in situ) PMID:21267068
- Mir466: (TS23, RNA in situ) PMID:21267068
- Arhgap44: (TS23, RNA in situ) PMID:21267068
- Akr1b8: (TS23, RNA in situ) PMID:21267068
- Zcchc3: (TS23, RNA in situ) PMID:21267068
- Noc3l: (TS23, RNA in situ) PMID:21267068
- Sars1 (seryl-tRNA synthetase 1): (TS23, RNA in situ) PMID:21267068
- Pfkm: (TS23, RNA in situ) PMID:21267068
- Wt1: (TS23, RNA in situ) PMID:8382938
- Sgtb: (TS23, RNA in situ) PMID:21267068
- Lilra5: (TS23, RNA in situ) PMID:21267068
- Slitrk2: (TS25, RNA in situ) PMID:14550773
- Zdhhc2: (TS23, RNA in situ) PMID:21267068
- Tmem47: (TS23, RNA in situ) PMID:21267068
- Gm4425: (TS23, RNA in situ) PMID:21267068
- Chrna2: (TS23, RNA in situ) PMID:21267068
- Rab30: (TS23, RNA in situ) PMID:21267068
- Atp5if1 (ATP synthase inhibitory factor subunit 1): (TS23, RNA in situ) PMID:21267068
- Kctd16: (TS23, RNA in situ) PMID:21267068
- Mir145a (microRNA 145a): (TS23, RNA in situ) PMID:21267068
- Siae (sialic acid acetylesterase): (TS23, RNA in situ) PMID:21267068
- Mir680-2: (TS23, RNA in situ) PMID:21267068
- Dtna: (TS23, RNA in situ) PMID:21267068
- Plp1: (TS24, immunohistochemistry) PMID:15139298; (TS23, immunohistochemistry) PMID:15139298
- Dvl3: (TS23, RNA in situ) PMID:21267068
- Ndel1: (TS23, RNA in situ) PMID:21267068
- Tcf25: (TS23, RNA in situ) PMID:21267068
- Rec8: (TS23, RNA in situ) PMID:21267068
- Atp6v1g2: (TS23, RNA in situ) PMID:21267068
- Dcaf17: (TS23, RNA in situ) PMID:21267068
- Mmd2: (TS23, RNA in situ) PMID:21267068
- Metrn: (TS23, RNA in situ) PMID:21267068
- Shc2 (SHC (Src homology 2 domain containing) transforming protein 2): (TS23, RNA in situ) PMID:21267068
- Slc5a7: (TS23, RNA in situ) PMID:21267068
- Enpp2: (TS23, RNA in situ) PMID:21267068
- Cacna2d1 (calcium channel, voltage-dependent, alpha2/delta subunit 1): (TS23, RNA in situ) PMID:21267068
- Chst2: (TS23, RNA in situ) PMID:21267068
- Itga3: (TS23, RNA in situ) PMID:21267068
- Tmtc1: (TS23, RNA in situ) PMID:21267068
- Shc3: (TS23, RNA in situ) PMID:21267068
- Psma3: (TS23, RNA in situ) PMID:21267068
- Il1rap: (TS23, RNA in situ) PMID:21267068
- Phyhip: (TS23, RNA in situ) PMID:21267068
- Uqcrc1: (TS23, RNA in situ) PMID:21267068
- Mir669a-3: (TS23, RNA in situ) PMID:21267068
- Slc44a5: (TS23, RNA in situ) PMID:21267068
- Ddah1: (TS23, RNA in situ) PMID:21267068
- Vat1l: (TS23, RNA in situ) PMID:21267068
- Trim36: (TS23, RNA in situ) PMID:21267068
- Psmd1: (TS23, RNA in situ) PMID:21267068
- Brinp1: (TS23, RNA in situ) PMID:21267068
- Sdk2: (TS23, RNA in situ) PMID:21267068
- Urm1 (ubiquitin related modifier 1): (TS23, RNA in situ) PMID:21267068
- Dmrt3: (TS23, RNA in situ) PMID:21267068
- Slc16a1: (TS23, RNA in situ) PMID:21267068
- Tacc3: (TS23, RNA in situ) PMID:21267068
- Snurf: (TS23, RNA in situ) PMID:21267068
- Mir669a-5: (TS23, RNA in situ) PMID:21267068
- Odad1 (outer dynein arm docking complex subunit 1): (TS23, RNA in situ) PMID:21267068
- Vti1b: (TS23, RNA in situ) PMID:21267068
- Cntn6: (TS23, RNA in situ) PMID:21267068
- Echdc2: (TS23, RNA in situ) PMID:21267068
- Ppargc1a: (TS23, RNA in situ) PMID:21267068
- Pax2: (TS23, RNA in situ) PMID:21267068
- Ide: (TS23, RNA in situ) PMID:21267068
- Rgs11: (TS23, RNA in situ) PMID:21267068
- Tbc1d19 (TBC1 domain family, member 19): (TS23, RNA in situ) PMID:21267068
- Tnr (tenascin R): (TS23, RNA in situ) PMID:21267068
- Stat3: (TS23, RNA in situ) PMID:21267068
- Fbxl15: (TS23, RNA in situ) PMID:21267068
- Slc6a11: (TS23, RNA in situ) PMID:21267068
- Cx3cl1: (TS23, RNA in situ) PMID:21267068
- Klf7: (TS23, RNA in situ) PMID:21267068
- Gpm6b: (TS23, RNA in situ) PMID:21267068
- Elmod1: (TS23, RNA in situ) PMID:21267068
- Aqp4: (TS23, RNA in situ) PMID:21267068
- Arhgdig: (TS23, RNA in situ) PMID:21267068
- 5031439G07Rik: (TS23, RNA in situ) PMID:21267068
- Cercam: (TS23, RNA in situ) PMID:21267068
- Timp3: (TS23, RNA in situ) PMID:21267068
- Prune2: (TS23, RNA in situ) PMID:21267068
- Reps1: (TS23, RNA in situ) PMID:21267068
- Cyp2ab1: (TS23, RNA in situ) PMID:21267068
- Evx2: (TS23, RNA in situ) PMID:21267068
- Pnma2 (paraneoplastic antigen MA2): (TS23, RNA in situ) PMID:21267068
- Pea15a: (TS23, RNA in situ) PMID:21267068
- Ttc41: (TS23, RNA in situ) PMID:21267068
- Unc5d: (TS23, RNA in situ) PMID:21267068
- Cgref1: (TS23, RNA in situ) PMID:21267068
- Vsx2 (visual system homeobox 2): (TS23, RNA in situ) PMID:7914735; (TS23, RNA in situ) PMID:21267068; 1 more
- Atp6v1c1: (TS23, RNA in situ) PMID:21267068
- Foxd3: (TS23, RNA in situ) PMID:21267068
- Pip4k2a: (TS23, RNA in situ) PMID:21267068
- Ttl: (TS23, RNA in situ) PMID:21267068
- Slc6a9: (TS23, RNA in situ) PMID:21267068
- Rbm46: (TS23, RNA in situ) PMID:21267068
- Mir466b-7: (TS23, RNA in situ) PMID:21267068
- Galnt16 (polypeptide N-acetylgalactosaminyltransferase 16): (TS23, RNA in situ) PMID:21267068
- Crabp2: (TS23, RNA in situ) PMID:21267068
- Acot7: (TS23, RNA in situ) PMID:21267068
- Pcdh11x: (TS23, RNA in situ) PMID:21267068
- Emp1: (TS23, immunohistochemistry) PMID:10521561; (TS23, RNA in situ) PMID:10521561
- Ptprk: (TS24, RNA in situ) PMID:9510027; (TS26, RNA in situ) PMID:9510027; 1 more
- Krt75: (TS23, RNA in situ) PMID:21267068
- Slc1a2: (TS26, RNA in situ) PMID:8601800
- Hsp90aa1: (TS23, RNA in situ) PMID:21267068
- Kcnc4 (potassium voltage gated channel, Shaw-related subfamily, member 4): (TS23, RNA in situ) PMID:21267068
- Trps1: (TS23, RNA in situ) PMID:21267068
- Chml: (TS23, RNA in situ) PMID:21267068
- Btbd3: (TS23, RNA in situ) PMID:21267068
- Tal1: (TS23, RNA in situ) PMID:21267068
- Osbpl5: (TS23, RNA in situ) PMID:21267068
- Tpd52: (TS23, RNA in situ) PMID:21267068
- Atp5mg: (TS23, RNA in situ) PMID:21267068
- Ache: (TS23, RNA in situ) PMID:21267068
- Clec7a: (TS23, RNA in situ) PMID:21267068
- Ptprn (protein tyrosine phosphatase receptor type N): (TS23, RNA in situ) PMID:21267068
- Sgcb (sarcoglycan, beta (dystrophin-associated glycoprotein)): (TS23, RNA in situ) PMID:21267068
- Mn1: (TS23, RNA in situ) PMID:21267068
- Idi1: (TS23, RNA in situ) PMID:21267068
- Cdh7: (TS23, RNA in situ) PMID:21267068
- Cib2 (calcium and integrin binding family member 2): (TS23, RNA in situ) PMID:21267068
- Pax6: (TS23, RNA in situ) PMID:21267068
- Kcnab2: (TS23, RNA in situ) PMID:21267068
- Mir669a-7: (TS23, RNA in situ) PMID:21267068
- Cartpt (CART prepropeptide): (TS23, RNA in situ) PMID:21267068
- Ano2: (TS23, RNA in situ) PMID:21267068
- Grid1: (TS23, RNA in situ) PMID:21267068
- D930030O05Rik: (TS23, RNA in situ) PMID:21267068
- Ncbp2as2: (TS23, RNA in situ) PMID:21267068
- Mir668: (TS23, RNA in situ) PMID:21267068
- Tox4: (TS23, RNA in situ) PMID:21267068
- Reln: (TS25, RNA in situ) PMID:9182958
- Trappc6b: (TS23, RNA in situ) PMID:21267068
- Klhl9: (TS23, RNA in situ) PMID:21267068
- Gucy1b1: (TS23, RNA in situ) PMID:21267068
- Gask1b: (TS23, RNA in situ) PMID:21267068
- Aplp2 (amyloid beta precursor-like protein 2): (TS23, RNA in situ) PMID:21267068
- Hcn2: (TS23, RNA in situ) PMID:21267068
- Sptbn2: (TS21, immunohistochemistry) PMID:23728480
- D430041D05Rik: (TS23, RNA in situ) PMID:21267068
- Adra2a (adrenergic receptor, alpha 2a): (TS23, RNA in situ) PMID:21267068
- Tcp11l2: (TS23, RNA in situ) PMID:21267068
- Ndufa9: (TS23, RNA in situ) PMID:21267068
- Hras: (TS23, RNA in situ) PMID:21267068
- Homer2: (TS23, RNA in situ) PMID:21267068
- St6galnac5: (TS23, RNA in situ) PMID:21267068
- Ccdc88c: (TS23, RNA in situ) PMID:21267068
- Cdipt: (TS23, RNA in situ) PMID:21267068
- Plxdc2: (TS23, RNA in situ) PMID:21267068
- Nxph1 (neurexophilin 1): (TS23, RNA in situ) PMID:21267068
- Ccdc88a (coiled coil domain containing 88A): (TS23, RNA in situ) PMID:21267068
- Kcnk2: (TS23, RNA in situ) PMID:21267068
- Apbb2: (TS23, RNA in situ) PMID:21267068
- Iqcj: (TS23, RNA in situ) PMID:21267068
- Cst3: (TS23, RNA in situ) PMID:21267068
- Ank3: (TS24, immunohistochemistry) PMID:23728480; (TS21, immunohistochemistry) PMID:23728480
- H2-Oa: (TS23, RNA in situ) PMID:21267068
- Npy2r: (TS23, RNA in situ) PMID:21267068
- Slc10a4: (TS23, RNA in situ) PMID:21267068
- Mir466b-1: (TS23, RNA in situ) PMID:21267068
- Atp8b2: (TS23, RNA in situ) PMID:21267068
- Mir674: (TS23, RNA in situ) PMID:21267068
- D030040B21Rik: (TS23, RNA in situ) PMID:21267068
- Aspa: (TS23, RNA in situ) PMID:21267068
- Rasgef1c: (TS23, RNA in situ) PMID:21267068
- Fabp3: (TS23, RNA in situ) PMID:21267068
- Slc18a3 (solute carrier family 18 (vesicular monoamine), member 3): (TS23, RNA in situ) PMID:21267068
- Ssc5d: (TS23, RNA in situ) PMID:21267068
- Lamp1: (TS23, RNA in situ) PMID:21267068
- Ptchd1: (TS23, RNA in situ) PMID:21267068
- Lhx3: (TS23, RNA in situ) PMID:21267068
- Iho1: (TS23, RNA in situ) PMID:21267068
- Mir450-2: (TS23, RNA in situ) PMID:21267068
- Ly6h: (TS23, RNA in situ) PMID:21267068
- Serpinb6a: (TS23, RNA in situ) PMID:21267068
- Creld1: (TS23, RNA in situ) PMID:21267068
- Fbxo45: (TS23, RNA in situ) PMID:21267068
- Ccdc60: (TS23, RNA in situ) PMID:21267068
- Qki: (TS23, RNA in situ) PMID:21267068
- Osbpl3 (oxysterol binding protein-like 3): (TS23, RNA in situ) PMID:21267068
- Mir669a-2: (TS23, RNA in situ) PMID:21267068
- Mrgprd: (TS23, RNA in situ) PMID:21267068
- Lmcd1: (TS23, RNA in situ) PMID:21267068
- Fhad1 (forkhead-associated phosphopeptide binding domain 1): (TS23, RNA in situ) PMID:21267068
- Tmem198 (transmembrane protein 198): (TS23, RNA in situ) PMID:21267068
- Ndufs5-ps: (TS23, RNA in situ) PMID:21267068
- Agl (amylo-1,6-glucosidase, 4-alpha-glucanotransferase): (TS23, RNA in situ) PMID:21267068
- Pcbp3: (TS23, RNA in situ) PMID:21267068
- Mir669a-1: (TS23, RNA in situ) PMID:21267068
- Galnt17: (TS23, RNA in situ) PMID:21267068
- Nom1: (TS23, RNA in situ) PMID:21267068
- Mir466b-3: (TS23, RNA in situ) PMID:21267068
- Gm4755: (TS23, RNA in situ) PMID:21267068
- Rfx5 (regulatory factor X, 5 (influences HLA class II expression)): (TS23, RNA in situ) PMID:21267068
- Dhcr24: (TS23, RNA in situ) PMID:21267068
- Mir574: (TS23, RNA in situ) PMID:21267068
- Ankrd6: (TS23, RNA in situ) PMID:21267068
- Map1lc3a (microtubule-associated protein 1 light chain 3 alpha): (TS23, RNA in situ) PMID:21267068
- Mir672: (TS23, RNA in situ) PMID:21267068
- Smoc1: (TS23, RNA in situ) PMID:21267068
- Aco2: (TS23, RNA in situ) PMID:21267068
- Snap29: (TS23, RNA in situ) PMID:21267068
- Abtb1 (ankyrin repeat and BTB domain containing 1): (TS23, RNA in situ) PMID:21267068
- Onecut1: (TS23, RNA in situ) PMID:21267068
- Chmp2b: (TS23, RNA in situ) PMID:21267068
- Fkbp1a: (TS23, RNA in situ) PMID:21267068
- Slc35f1: (TS23, RNA in situ) PMID:21267068
- Cyb5r4: (TS23, RNA in situ) PMID:21267068
- Ghsr (growth hormone secretagogue receptor): (TS23, RNA in situ) PMID:21267068
- Gstm1: (TS23, RNA in situ) PMID:21267068
- Gpc1: (TS23, RNA in situ) PMID:21267068
- Sox1: (TS23, RNA in situ) PMID:21267068
- Mir466b-6: (TS23, RNA in situ) PMID:21267068
- Klhl14: (TS23, RNA in situ) PMID:21267068
- Fgfbp3: (TS23, RNA in situ) PMID:21267068
- Anks1: (TS23, RNA in situ) PMID:21267068
- Vldlr: (TS23, RNA in situ) PMID:21267068
- Npc2: (TS23, RNA in situ) PMID:21267068
- Neurod1: (TS23, RNA in situ) PMID:21267068
- Sema6a: (TS23, RNA in situ) PMID:21267068
- Tmem176b: (TS23, RNA in situ) PMID:21267068
- Cops5: (TS23, RNA in situ) PMID:21267068
- Kat2a: (TS23, RNA in situ) PMID:21267068
- Map7d2: (TS23, RNA in situ) PMID:21267068
- Cdca7l: (TS23, RNA in situ) PMID:21267068
- Npnt (nephronectin): (TS23, RNA in situ) PMID:21267068
- Cltb: (TS23, RNA in situ) PMID:21267068
- Lifr (LIF receptor alpha): (TS23, RNA in situ) PMID:21267068
- Nrg1: (TS23, RNA in situ) PMID:21267068
- Ctcfl: (TS23, RNA in situ) PMID:21267068
- Sms: (TS23, RNA in situ) PMID:21267068
- Ndn: (TS21, RNA in situ) PMID:14643685; (TS21, immunohistochemistry) PMID:14643685
- Alx3: (TS23, RNA in situ) PMID:21267068
- Cabp7: (TS23, RNA in situ) PMID:21267068
- Capns1: (TS23, RNA in situ) PMID:21267068
- Plekha2: (TS23, RNA in situ) PMID:21267068
- Stxbp2: (TS23, RNA in situ) PMID:21267068
- Mir669a-4: (TS23, RNA in situ) PMID:21267068
